regulation of ryanodine-sensitive calcium-release channel activity
Homo sapiens, miEAA, miRPathDB GO Biological process mature

microRNAs (2):
hsa-miR-196b-5p hsa-miR-6835-3p
